Organism: Schizosaccharomyces pombe
Source: PomBase single-locus phenotype annotations

Genes whose perturbation gives this phenotype (2):
- gtb1 (gamma-tubulin): gtb1+ (wild_type, Overexpression, microscopy) PMID:10602257
- rga1 (Rho-type GTPase-activating protein Rga1): rga1-N (partial_amino_acid_deletion, Overexpression, microscopy) PMID:11737264

Further genes annotated to more specific terms (48):
mrp1, gfh1, prp16, srb6, sep1, ccq1, alp11, spf30, mal3, med31, med7, rpb7, alp13, tea1, rhp6, klp8, mms19, iec1, alp14, med9, alp5, sfh1, prp4, med18, mtr10,
trm140, pof10, dss1, rsc7, nup45, int6, cwf11, hos2, moe1, snf21, gem8, mcs2, tfg1, asf1, rpb3, alp31, srb7, rsd1, rpb8, cph1, alp21, pom1, amo1

Phenotype: curved elongated vegetative cell
A cell morphology phenotype in which a vegetatively growing cell is elongated, and is curved along the long axis. In a curved cell, the long axis follows a smooth bend rather than a straight line.
Identifier: FYPO:0005103
Synonyms: curved elongated cell; curved elongated cell during vegetative growth
Parent terms: is a curved vegetative cell; is a elongated vegetative cell
Child terms with annotated genes: viable curved elongated vegetative cell (22); inviable curved elongated vegetative cell (22); branched, curved, elongated, multiseptate vegetative cell (2); inviable after spore germination, single or double cell division, curved, elongated cell (2); curved, elongated, multinucleate multiseptate vegetative cell (1)
